positive regulation of chemotaxis
Caenorhabditis elegans, Gene Ontology annotations

Any process that activates or increases the frequency, rate or extent of the directed movement of a motile cell or organism in response to a specific chemical concentration gradient.

Identifier: GO:0050921
Synonyms: up regulation of chemotaxis; up-regulation of chemotaxis; upregulation of chemotaxis
Parent terms: is a positive regulation of response to external stimulus; is a positive regulation of locomotion; is a regulation of chemotaxis
Regulates: positively regulates chemotaxis
Child terms with annotated genes: positive regulation of axon extension involved in axon guidance (2); positive regulation of positive chemotaxis (2)
Aspect: biological process
Evidence codes: IMP mutant phenotype

Genes annotated directly (8):
- adr-1 (A-to-I RNA editing regulator adr-1): involved in, IMP PMID:12426375
- adr-2 (Double-stranded RNA-specific adenosine deaminase adr-2): involved in, IMP PMID:12426375; IMP PMID:28925356
- che-1 (C2H2-type domain-containing protein;Transcription factor che-1): involved in, IMP (has input sodium chloride; occurs in ASE) PMID:20837997
- clec-41 (Cubilin): involved in, IMP PMID:28925356
- egl-4 (cGMP-dependent protein kinase;cGMP-dependent protein kinase egl-4): involved in, IMP PMID:26434723
- grk-2 (G protein-coupled receptor kinase 2): involved in, IMP PMID:16407969
- odr-8 (Ufm1-specific protease): involved in, IMP PMID:9590179
- osm-5 (Intraflagellar transport protein 88 homolog): involved in, IMP PMID:27930654

Further genes annotated to more specific terms (4):
- rig-6 (Contactin rig-6)
- unc-53 (Adapter protein unc-53;Calponin-homology (CH) domain-containing protein)
- daf-18 (Phosphatidylinositol 3,4,5-trisphosphate 3-phosphatase and dual-specificity protein phosphatase daf-18)
- pkc-1 (Protein kinase C;Protein kinase C-like 1B)
